Organism: Homo sapiens
Source: Enrichr library Enrichr Users Contributed Lists 2020
Set type: gene lists contributed by users
Resource: https://maayanlab.cloud/Enrichr

Genes (1772):
A4GALT, AASS, AATF, ABCA1, ABCA8, ABCA9, ABCB10, ABCB11, ABCB5, ABCC3, ABCC5, ABCC9, ABHD17B, ABHD2, ABHD3, ABI3BP, ABLIM1, ACAD8, ACAT2, ACE, ACER2, ACER3, ACKR3, ACOD1, ACOT11,
ACOT12, ACSL5, ACSL6, ACSS1, ACSS2, ACSS3, ACTA1, ACTA2, ACTN2, ACVR2B, ADA, ADAM19, ADAMTS18, ADAMTS19, ADAMTS20, ADAMTS8, ADAMTSL3, ADCY2, ADCY9, ADCYAP1, ADCYAP1R1, ADD3, ADGB, ADGRA2, ADGRD1,
ADGRL3, ADGRL4, ADIPOQ, ADORA1, ADORA2A, ADORA2B, ADRA1A, ADRA2A, AGPAT4, AGR2, AGTPBP1, AGXT, AIFM1, AIFM2, AIFM3, AIG1, AK1, AK9, AKAP6, ALCAM, ALDH1A2, ALDH1L2, ALDOB, ALOX5, ALOX5AP,
ALPL, ALX1, AMIGO2, AMMECR1, AMPD3, AMZ1, ANGPTL1, ANGPTL3, ANK2, ANKDD1B, ANKK1, ANKRD1, ANKRD29, ANKRD44, ANKRD55, ANKRD60, ANKRD9, ANKS1B, ANO3, ANO9, ANPEP, ANTXRL, ANXA1, ANXA5, ANXA6,
AOX1, AP1S3, APCDD1, APLNR, APOA4, APOA5, APPL1, AQP1, AQP3, AQP9, ARAP3, ARC, AREG, ARFGAP3, ARFGEF2, ARFGEF3, ARHGAP15, ARHGAP24, ARHGAP40, ARHGAP42, ARHGDIB, ARHGEF26, ARID3A, ARL10, ARL4C,
ARRDC2, ARSI, AS3MT, ASAH2, ASB2, ASIC2, ASIC4, ASMT, ASPN, ASS1, ASTN1, ASTN2, ATF3, ATF7IP, ATP10D, ATP1B4, ATP2A3, ATP6AP1, ATP6V1C2, ATP6V1G3, ATP8A1, ATP8B4, ATP9A, ATRN, AWAT1,
B3GLCT, B4GALT5, B4GALT6, BAIAP2L2, BASP1, BAZ2B, BCAS1, BCAT1, BCL2A1, BCL2L13, BCL6, BCO1, BCORL1, BCR, BDNF, BEAN1, BEST3, BICD1, BIN1, BLK, BLNK, BMF, BMP4, BMP5, BMPR1A,
BMPR1B, BMPR2, BPIFB3, BRAF, BRWD3, BSN, BST1, BTBD10, BTBD19, BTG2, BTN1A1, C1QA, C1QB, C1QL1, C1QTNF3, C3AR1, C4A, C4B, C4B_2, CA10, CA12, CA5A, CAB39L, CABP1, CACNA1C,
CACNA1G, CACNA2D1, CACNB2, CACUL1, CADPS2, CALCRL, CAMK1G, CAMK4, CAMSAP2, CAP2, CAPN11, CAPN6, CARD11, CAST, CBFA2T2, CBY1, CCDC13, CCDC134, CCDC141, CCDC148, CCDC170, CCDC181, CCDC28B, CCDC50, CCDC80,
CCDC92, CCL26, CCM2L, CCNY, CCR2, CCR6, CD200R1, CD200R1L, CD276, CD34, CD38, CD3D, CD4, CD74, CD80, CD86, CD93, CD99, CD99L2, CDCP2, CDH13, CDH22, CDH23, CDH8, CDHR1,
CDHR3, CDK10, CDK15, CDK3, CDKN1A, CDKN2A, CDKN2B, CDR2L, CDS1, CEBPA, CENPP, CEP128, CEP170B, CEP68, CERCAM, CERKL, CERS3, CERS6, CFAP221, CFAP69, CFAP74, CFAP99, CFDP1, CFH, CH25H,
CHAC1, CHAC2, CHAD, CHGA, CHN1, CHRDL1, CHRM4, CHRNA4, CHRNA6, CHRNB2, CHST12, CHST3, CHTF8, CILP, CKB, CKMT1A, CKMT1B, CLASP1, CLCN1, CLCN4, CLCNKA, CLCNKB, CLDN10, CLDN12, CLDN5,
CLDN8, CLEC16A, CLGN, CLIC5, CLIP4, CLMP, CMPK2, CMTM4, CMTM7, CMTM8, CMTR2, CNDP2, CNKSR2, CNN2, CNP, CNPPD1, CNST, CNTF, CNTN1, CNTN2, CNTN3, CNTNAP5, COBL, COL1A2, COL27A1,
COL4A2, COL5A1, COL6A1, COL6A3, COL8A1, COL8A2, COL9A2, COL9A3, COLEC12, COMMD4, COMP, COQ8A, CORIN, CORO2A, CORO2B, COTL1, CPA1, CPE, CPEB2, CPLX2, CPN1, CPNE8, CPXM2, CRABP1, CRABP2,
CRAMP1, CRB2, CRIP1, CRIP2, CRK, CRTAC1, CRTAM, CRYAB, CRYGN, CRYM, CSF2RB, CSPG4, CSRP1, CTNNAL1, CTNND2, CTSC, CTSK, CTSO, CTSS, CTSZ, CUL4A, CUTA, CWF19L1, CX3CL1, CXCL14,
CXCR4, CXXC5, CYB5R3, CYBB, CYGB, CYP2U1, CYP2W1, CYP39A1, CYP3A5, CYP4V2, CYTL1, DAAM2, DAB1, DAB2, DACH2, DACT2, DAPK2, DBNDD2, DCBLD1, DCN, DCUN1D2, DCX, DDAH1, DENND1B, DEPDC7,
DERPC, DGKG, DGKQ, DHODH, DHRS13, DHRSX, DHX29, DHX35, DICER1, DIO2, DIXDC1, DKK2, DKK3, DLC1, DLEC1, DLK1, DLL1, DLX5, DLX6, DMC1, DNAH7, DNAH9, DNAJB5, DNAJC12, DNAJC6,
DNALI1, DNASE1L3, DNM1, DOC2B, DOCK5, DOCK9, DOT1L, DPEP1, DPEP2, DPP10, DPYD, DPYSL4, DRAXIN, DRC11, DRC3, DRC5, DRC9, DRD3, DRP2, DSG2, DST, DTNA, DTX1, DUSP26, DYDC1,
DYNC1I1, DYNLL2, EBF1, ECM2, ECSCR, EDIL3, EDN1, EDN2, EDNRA, EDNRB, EEF1A2, EFCC1, EFHC1, EFR3B, EGFL6, EHF, EIF2B5, ELAVL4, ELFN1, ELL2, ELMOD1, ELOVL5, EMB, EMX2, ENDOD1,
ENOX1, ENPP4, ENPP6, ENTPD1, EPHA1, EPHA7, EPHA8, EPHB2, EPSTI1, ERC1, ERG, ESM1, ESR1, ESRRG, ETV5, ETV6, EVL, EXOC3L4, EYA2, EZR, F13A1, F2RL2, F3, FADS1, FAM107A,
FAM131B, FAM149A, FAM168A, FAM171A1, FAM187A, FAM221A, FAM3B, FAM81A, FANCA, FAP, FAR2, FAS, FAT4, FAXC, FAXDC2, FBLN5, FBN1, FBN2, FBP1, FBP2, FBXO15, FBXO2, FBXO6, FEM1C, FERMT2,
FES, FGD5, FGF10, FGF20, FGF7, FGF9, FGFR3, FGFR4, FGG, FGL2, FHL5, FHOD1, FHOD3, FIBIN, FKBP10, FLI1, FLT1, FLT4, FLVCR1, FMC1, FMC1-LUC7L2, FN1, FNDC1, FNDC5, FNIP2,
FOS, FOSL2, FOXN2, FREM1, FRMD3, FRMD7, FRZB, FSTL1, FTCD, FTL, FYN, FZD4, G0S2, G6PC2, GAB3, GABARAPL1, GABARAPL3, GABRA3, GABRB2, GADD45G, GAL3ST2, GALC, GALK1, GALNT10, GALNT13,
GALNT14, GALNT15, GALNT16, GAN, GANC, GAP43, GAREM1, GAS2, GAS6, GATA2, GATA6, GATM, GBGT1, GBP1, GBP2, GBP3, GCAT, GCG, GCH1, GCNT4, GCNT7, GDF10, GDF2, GDF3, GEMIN6,
GFRA3, GGT1, GGT2P, GGT3P, GGT7, GGTLC1, GGTLC2, GGTLC3, GHRH, GIPC2, GIPC3, GJA1, GJB2, GJC1, GJC2, GLDC, GLIPR2, GLIS1, GLIS3, GLT1D1, GLYCTK, GNAQ, GNG2, GNRH1, GPER1,
GPI, GPM6B, GPNMB, GPR132, GPR139, GPR143, GPR149, GPR176, GPR183, GPR34, GPR39, GPR50, GPR65, GPR68, GPRIN3, GPX3, GPX7, GPX8, GRAP, GRAPL, GREB1, GREB1L, GREM1, GREM2, GRHL3,
GRIA2, GRIK1, GRIN2A, GRIN3A, GRK5, GRM1, GSAP, GSTA1, GSTA2, GSTA3, GSTA5, GSTO1, GSTT1, GTF2IRD1, GTSF1, GUCY1A2, GVINP1, GYPC, GZMM, HABP2, HACD1, HAPLN1, HAPLN2, HCN2, HDAC4,
HEATR5B, HEBP1, HECW2, HEG1, HERC1, HERC2, HGFAC, HHIP, HIPK1, HIPK2, HIVEP2, HKDC1, HLF, HMBOX1, HMG20B, HMGN3, HOMER3, HOXA4, HOXB4, HOXD10, HOXD3, HOXD4, HOXD9, HPCAL1, HPGD,
HPGDS, HPSE2, HRH1, HRH2, HRH3, HS3ST1, HSD17B1, HSD17B14, HSD17B2, HSF2BP, HSF5, HSPA12A, HSPA12B, HSPB7, HTR1D, HTR2B, HTT, HYAL1, HYAL2, HYAL3, HYKK, ICA1, ICOS, IFI27, IFI27L1,
IFI27L2, IFITM2, IFITM3, IFNLR1, IFRD1, IGF1, IGFBP5, IGSF11, IL11RA, IL12RB2, IL13RA2, IL15, IL16, IL17B, IL17C, IL17RD, IL18, IL20RB, IL22RA1, IL2RB, IL2RG, IL34, IL7R, ILDR1, ILDR2,
IMPA2, INF2, ING5, INPP4B, IPCEF1, IPMK, IQGAP2, IQSEC3, IRF1, IRF4, IRS4, IRX2, ISLR, ISLR2, ISM1, ITGA8, ITGB2, ITGB3, ITGB4, ITGB6, ITIH2, ITIH3, ITIH5, ITPRIP, ITSN2,
IYD, JAM2, JAM3, JCHAIN, JDP2, JMJD7-PLA2G4B, JMY, KANK3, KANK4, KAT2B, KAZALD1, KAZN, KBTBD11, KBTBD12, KCNA2, KCNAB1, KCNB1, KCNE3, KCNG1, KCNJ12, KCNJ13, KCNJ15, KCNJ18, KCNJ2, KCNJ3,
KCNJ5, KCNJ8, KCNK1, KCNK2, KCNK4, KCNMB1, KCNMB4, KCNS1, KCNS3, KCTD15, KCTD21, KDR, KEL, KIAA1958, KIF1A, KIF24, KIF5C, KLF12, KLF2, KLF9, KLHDC8B, KLHL25, KLHL27, KLHL29, KLHL4,
KLHL7, KNDC1, KPNA7, KRT12, KRT14, KRT15, KRT19, KRT20, KRTCAP3, L3HYPDH, LACTB, LAD1, LAMA4, LAMB2, LAMP5, LANCL3, LARGE1, LARP4B, LBP, LCAT, LCP1, LCP2, LDB2, LDB3, LDHD,
LEFTY2, LEPR, LGALS1, LGALS2, LGALS3, LGALS8, LGR5, LHFPL2, LIMD2, LIMK1, LLGL2, LMBRD2, LMCD1, LMO7, LMOD3, LMTK2, LNX1, LOX, LOXL4, LPAR4, LPGAT1, LPIN2, LPP, LRAT, LRBA,
LRFN5, LRP11, LRP1B, LRP8, LRRC17, LRRC32, LRRC34, LRRC39, LRRC3B, LRRC4C, LRRC7, LRRC71, LRRC72, LRRC75B, LRRC8A, LRRC8B, LRRC8D, LRRN2, LRTM2, LSP1, LTBP1, LTBP2, LTK, LUM, LY75,
LY75-CD302, LY86, LYG2, LYPD1, LYVE1, LYZ, MACC1, MAF, MAFA, MAFB, MAFF, MALL, MAMDC2, MAML2, MAN1A1, MAOA, MAP3K15, MAP3K19, MAPRE2, MAPT, MARCO, MASP1, MASP2, MAST4, MATN3,
MB, MBTPS2, MCF2, MCF2L, MCM5, MCTP1, MDGA1, MDH1B, MEF2C, MEOX2, MERTK, MFAP5, MFHAS1, MFSD12, MFSD2B, MGAT4C, MGAT4D, MGAT5B, MGP, MGST1, MINDY4B, MINPP1, MIR10B, MIR181A1, MIR181B1,
MIR203A, MIR203B, MIR205, MIR22, MIR34A, MIS12, MKX, MLANA, MLF1, MLIP, MLKL, MME, MMEL1, MMP10, MMP13, MMP2, MMP23B, MMP27, MMP28, MMP3, MOG, MON2, MOSPD2, MOV10, MOXD1,
MPEG1, MPL, MPP1, MPPED1, MRC2, MREG, MRPS6, MSANTD1, MSLN, MSRB3, MST1, MST1L, MST1R, MSX1, MT3, MTCL2, MTF1, MTMR2, MTMR4, MUSTN1, MVD, MX1, MX2, MXD1, MXI1,
MXRA7, MYCN, MYL10, MYL3, MYL4, MYL9, MYO16, MYO1F, MYO1H, MYO3B, MYOCD, MYOF, MYOM3, NAALAD2, NAGA, NALCN, NANOS1, NAV3, NBEAL1, NCF1, NCF1B, NCF1C, NCF2, NCKIPSD, NCOA3,
NCS1, NDNF, NDP, NDST4, NEDD9, NEFL, NEFM, NEGR1, NEIL1, NEIL2, NELL1, NELL2, NES, NETO2, NEURL1B, NF1, NFIL3, NFKBIZ, NHLRC2, NHS, NID2, NIPAL3, NKD1, NLRC5, NMI,
NNT, NOL11, NOX1, NOX3, NPAS2, NPAS3, NPFFR2, NPL, NPR3, NPTX1, NPY, NQO1, NR0B1, NR0B2, NR2C2, NR2F1, NR3C2, NRAP, NREP, NRG1, NRG4, NRIP1, NRIP3, NRP2, NSDHL,
NSG1, NT5E, NT5M, NTF3, NTN3, NTN4, NTRK2, NUDT1, NUP210, NWD2, NXPE3, OAF, OASL, OBSL1, OGDHL, OGN, OIT3, OLFM1, OLFM3, OMD, OPCML, OSBPL8, OSCP1, OSR1, OSTN,
OTOG, OTUD7A, OTX1, OVCH2, P2RY4, P2RY6, P3H1, P3H4, P4HA2, P4HTM, PABPC1L, PACRG, PAH, PAIP1, PAK5, PALD1, PALM, PAMR1, PAN3, PANK1, PANX2, PAPLN, PAPSS2, PAQR5, PAQR9,
PARD6B, PARP14, PARVG, PATL2, PCDH15, PCDH18, PCDH20, PCDHGC3, PCGF2, PCGF5, PCSK2, PCSK4, PCTP, PCYT1A, PDE10A, PDE1A, PDE3A, PDE4D, PDE7B, PDE8B, PDE9A, PDGFB, PDGFRA, PDGFRL, PDLIM3,
PDSS2, PDZK1IP1, PDZRN3, PDZRN4, PEAK1, PEAR1, PELI2, PENK, PFKP, PGGHG, PGK1, PGM2L1, PGM5, PHEX, PI4KB, PID1, PIGC, PIK3C2G, PIK3CD, PIKFYVE, PINLYP, PIP5K1B, PITX3, PKD2L1, PKIB,
PKN3, PLA1A, PLA2G4B, PLA2R1, PLCB1, PLCB4, PLCD1, PLCH1, PLCL1, PLCL2, PLCXD1, PLEK, PLEKHA2, PLEKHA8, PLEKHA8P1, PLEKHF1, PLEKHH2, PLEKHM2, PLEKHM3, PLIN1, PLIN4, PLPP3, PLPP4, PLPP7, PLS1,
PLS3, PLSCR1, PLXDC1, PLXDC2, PLXNA2, PODN, PODXL, POFUT3, POFUT4, POMC, POMGNT2, PON2, POPDC1, POPDC2, POSTN, PPEF2, PPFIA2, PPFIA4, PPM1H, PPM1J, PPM1L, PPP1R16B, PPP1R1C, PPP2R2B, PPP2R2C,
PPP2R2D, PRDX6, PREX1, PRKAR2B, PRKD1, PRLHR, PRLR, PRMT8, PRODH, PROM1, PROS1, PRPS2, PRR5L, PRRX1, PRRX2, PSD3, PSMD10, PSMD4, PSTPIP1, PTAR1, PTCHD1, PTGER2, PTGS1, PTH1R, PTHLH,
PTPN14, PTPN21, PTPN22, PTPN5, PTPN6, PTPRB, PTPRC, PTPRE, PTPRG, PTPRO, PTRHD1, PTTG1IP, PTX3, PVALB, PWWP2B, PXDC1, PXDN, PYROXD2, RAB22A, RAB32, RAB33A, RAB34, RAB38, RAB3IL1, RAB42,
RAD21L1, RAI2, RAMP1, RAMP2, RAP2A, RARRES1, RASA3, RASD1, RASD2, RASGRF1, RASGRP3, RASSF9, RBFOX2, RBM20, RBM24, RBM38, RBM39, RBM43, RBP4, RBPJL, RBPMS, RC3H1, RC3H2, RD3L, REG4,
RELN, REPS2, RERG, RET, RFC5, RFESD, RFLNB, RFTN1, RFX3, RGCC, RGL1, RGN, RGS1, RGS10, RGS14, RGS20, RGS4, RGS5, RHBDL3, RHOC, RHOJ, RHOQ, RHPN2, RHPN2P1, RIC3,
RICTOR, RIMBP2, RIMS1, RMDN2, RNASE6, RNASET2, RNF122, RNF144A, RNF144B, RNF149, RNF150, RNF157, RNF180, RNF208, RNF217, RNF32, RNF38, ROPN1L, ROR2, RORA, ROS1, RPH3A, RPS6KA2, RRAD, RRBP1,
RREB1, RRH, RSPO1, RTN1, RXFP1, S100A9, S100B, SACK1B, SAMD7, SAMD9L, SAMHD1, SARM1, SATB1, SATB2, SCARA3, SCMH1, SCN1A, SCN2A, SCN3B, SCN5A, SCN9A, SCRN1, SCUBE1, SCUBE3, SDCBP,
SDCBP2, SDR42E2, SEC16A, SEC16B, SEC24D, SEC31B, SELENOM, SEMA3D, SEMA3G, SEMA6A, SERPINE2, SERPINF1, SERPINF2, SERPINH1, SERPINI1, SESN2, SESN3, SFMBT2, SFRP1, SFRP2, SFTPA1, SFTPA2, SGCE, SGCG, SGIP1,
SGK1, SGSM1, SGSM3, SH2D3C, SH3BP2, SH3BP4, SH3D19, SH3TC1, SHC2, SIM2, SLAIN1, SLAMF8, SLC12A3, SLC13A2, SLC13A5, SLC15A1, SLC15A2, SLC16A10, SLC16A14, SLC16A2, SLC16A4, SLC16A7, SLC17A5, SLC18A2, SLC18B1,
SLC19A2, SLC19A3, SLC1A3, SLC22A15, SLC22A16, SLC22A3, SLC24A1, SLC25A30, SLC25A47, SLC26A2, SLC26A4, SLC27A6, SLC30A10, SLC34A2, SLC35C1, SLC35F1, SLC35F4, SLC35F5, SLC38A1, SLC38A11, SLC38A2, SLC39A11, SLC39A12, SLC43A3, SLC44A1,
SLC45A2, SLC45A3, SLC46A3, SLC4A7, SLC52A3, SLC5A11, SLC5A8, SLC5A9, SLC6A1, SLC6A17, SLC7A1, SLC7A2, SLC7A9, SLC8A3, SLC8B1, SLC9A9, SLC9B2, SLCO2B1, SLCO4A1, SLITRK6, SLK, SMAD9, SMARCA1, SMC1B, SMC6,
SMIM5, SMS, SMURF2, SNAI1, SNAP91, SNCAIP, SNCB, SNX10, SNX13, SOAT1, SOCS1, SOCS3, SOCS5, SOD1, SORBS2, SORCS1, SOX10, SOX13, SOX8, SOX9, SPAG16, SPARC, SPINT1, SPIRE2, SPNS3,
SPOPL, SPOUT1, SPP1, SPRY3, SPTBN5, SPTLC3, SRC, SRD5A2, SRGAP2, SRGAP3, SRMS, SS18L1, SSPN, ST14, ST3GAL2, ST6GAL1, ST6GAL2, ST6GALNAC2, ST8SIA2, ST8SIA4, ST8SIA6, STAMBPL1, STARD3, STAT5B, STEAP1,
STEAP1B, STEAP3, STEAP4, STK10, STK31, STK32C, STK39, STOM, STOML1, STOML3, STON1, STON1-GTF2A1L, STON2, STRA6, STRA8, STRN, STX11, STX17, SULT1E1, SUSD2, SUSD3, SVEP1, SVIL, SYAP1, SYCP3,
SYNGR3, SYNM, SYNPR, SYPL1, SYT14, SYT8, SYT9, TADA2B, TAPBP, TAPBPL, TAT, TBC1D30, TBC1D8, TBCEL, TCERG1L, TCF7L2, TDRD9, TEK, TEKT5, TEN1, TENM2, TESK2, TF, TFAP2B, TFAP2C,
TFCP2L1, TFPI, TGFBR2, TGFBRAP1, TGM2, THBS1, THBS2, THSD7B, THY1, TJP3, TKT, TLCD2, TLE1, TLR4, TLR7, TM4SF19, TMED3, TMEM116, TMEM119, TMEM121, TMEM130, TMEM132B, TMEM132D, TMEM132E, TMEM154,
TMEM17, TMEM170B, TMEM171, TMEM178B, TMEM184B, TMEM200A, TMEM245, TMEM26, TMEM263, TMEM35B, TMEM37, TMEM47, TMEM59L, TMEM61, TMEM62, TMEM86A, TMEM9, TMPRSS11F, TMPRSS2, TMSB4X, TMTC2, TNFAIP2, TNFRSF10A, TNFRSF10B, TNFRSF10C,
TNFRSF10D, TNFSF13B, TNFSF15, TNMD, TNNI2, TNRC6B, TOM1L1, TOR4A, TP53I11, TP53TG5, TPD52L1, TPGS1, TPH1, TPH2, TPM4, TPST1, TRABD2B, TRAF1, TRAF3, TRAF3IP3, TRAF5, TRAK2, TRAPPC3L, TREM2, TRH,
TRHDE, TRIM14, TRIM2, TRIM36, TRIM50, TRIM62, TRIM66, TRIM7, TRNAU1AP, TRPC3, TRPM2, TRPM3, TRPM5, TRPM6, TRPM8, TRPV1, TRPV2, TRPV3, TRPV6, TSC22D3, TSHZ1, TSNAXIP1, TSPAN10, TSPAN33, TSPAN7,
TSPO2, TTC29, TTC36, TTC39A, TTC8, TTC9, TTLL7, TTR, TUBB, TUBB2B, TWIST2, TYR, TYRO3, TYRP1, UBAP1, UBASH3A, UBASH3B, UBN2, UBR1, UCHL1, UGT2A1, UMODL1, UNC13B, UNC13D, UNC5C,
UNC5D, UNC93A, UPB1, UPK1B, UPP1, UROC1, USP18, USP25, USP28, USP32, USP41P, USP53, USP6, UTRN, VASH2, VCAN, VDAC1, VEGFA, VEGFD, VGLL1, VGLL3, VILL, VIT, VNN1, VPS26A,
VRTN, VSNL1, VSTM4, VSTM5, VTN, VWA1, VWA5A, VWC2L, VWF, WASF1, WASHC2A, WASHC2C, WASHC4, WDFY4, WDPCP, WDR41, WDR86, WDR90, WLS, WNT11, WNT16, WNT7A, WNT8B, WSCD1, XK,
XYLT1, YBEY, YEATS4, YPEL2, ZBTB20, ZBTB21, ZBTB46, ZCCHC24, ZDHHC14, ZEB1, ZFYVE26, ZNF236, ZNF366, ZNF385B, ZNF423, ZNF618, ZNF652, ZNF827, ZNRF1, ZPLD1, ZSWIM6, ZSWIM8

Set: gallus gallus
